Human papillomavirus type 129 E2 (gene: E2)
Homo sapiens, Enrichr library Virus-Host PPI P-HIPSTer 2020

Set type: human proteins that interact, or are predicted to interact, with a virus or viral protein
Resource: http://phipster.org/

Genes (28):
- ARHGEF4 (Rho guanine nucleotide exchange factor 4)
- ATM (ATM serine/threonine kinase)
- BAG3 (BAG cochaperone 3)
- BRCA1 (BRCA1 DNA repair associated)
- CD8A (CD8 subunit alpha)
- CDK2 (cyclin dependent kinase 2)
- CSNK2A1 (casein kinase 2 alpha 1)
- CTNNB1 (catenin beta 1)
- DIAPH1 (diaphanous related formin 1)
- EVL (Enah/Vasp-like)
- EZR (ezrin)
- FASLG (Fas ligand)
- FMNL1 (formin like 1)
- FN1 (fibronectin 1)
- GRB2 (growth factor receptor bound protein 2)
- GSK3B (glycogen synthase kinase 3 beta)
- HSP90AA1 (heat shock protein 90 alpha family class A member 1)
- ITGA4 (integrin subunit alpha 4)
- LRRK2 (leucine rich repeat kinase 2)
- PFAS (phosphoribosylformylglycinamidine synthase)
- SRC (SRC proto-oncogene, non-receptor tyrosine kinase)
- SRPK2 (SRSF protein kinase 2)
- STAT1 (signal transducer and activator of transcription 1)
- STAT3 (signal transducer and activator of transcription 3)
- TRIB3 (tribbles pseudokinase 3)
- VARS1 (valyl-tRNA synthetase 1)
- WASF1 (WASP family member 1)
- YLPM1 (YLP motif containing 1)
